Organism: Homo sapiens
Source: miEAA, miRPathDB KEGG mature

microRNAs (25):
hsa-miR-1-3p hsa-miR-1273c hsa-miR-146a-5p hsa-miR-152-3p hsa-miR-152-5p hsa-miR-182-3p hsa-miR-18a-5p hsa-miR-19a-3p hsa-miR-208b-3p hsa-miR-30a-3p hsa-miR-30a-5p hsa-miR-365a-3p hsa-miR-3683 hsa-miR-4471 hsa-miR-5091 hsa-miR-5572 hsa-miR-5681a hsa-miR-5739 hsa-miR-597-3p hsa-miR-6750-5p hsa-miR-6764-3p hsa-miR-6822-5p hsa-miR-6824-3p hsa-miR-8059 hsa-miR-875-3p

microRNA set: Phagosome
